# increased t cell proliferation

Organism: Mus musculus (genes given as human orthologs)
Source: Harmonizome dataset MPO Gene-Phenotype Associations
Set type: phenotype
Association: gene-phenotype associations from phenotyping studies of knockout mice
Measurement: association by various assays depending on phenotype

increase in the ability of a naive T cell population to undergo rapid expansion by cell division in response to stimuli (Mammalian Phenotype Ontology, MP_0005348)

Genes (100):
- APPL1 (adaptor protein, phosphotyrosine interacting with PH domain and leucine zipper 1)
- MAP4K1 (mitogen-activated protein kinase kinase kinase kinase 1)
- DCK (deoxycytidine kinase)
- THEMIS (thymocyte selection associated)
- MXI1 (MAX interactor 1, dimerization protein)
- IL2 (interleukin 2)
- MMP9 (matrix metallopeptidase 9)
- ZBTB32 (zinc finger and BTB domain containing 32)
- CD5 (CD5 molecule)
- PGAP3 (post-GPI attachment to proteins phospholipase 3)
- TIGIT (T cell immunoreceptor with Ig and ITIM domains)
- IL31RA (interleukin 31 receptor A)
- ARHGEF1 (Rho guanine nucleotide exchange factor 1)
- CD276 (CD276 molecule)
- BTLA (B and T lymphocyte associated)
- PSMB11 (proteasome subunit beta 11)
- RHOH (ras homolog family member H)
- CD74 (CD74 molecule)
- MARCHF7 (membrane associated ring-CH-type finger 7)
- GPR132 (G protein-coupled receptor 132)
- FOXO3 (forkhead box O3)
- E2F2 (E2F transcription factor 2)
- SAMSN1 (SAM domain, SH3 domain and nuclear localization signals 1)
- DTX1 (deltex E3 ubiquitin ligase 1)
- DUSP4 (dual specificity phosphatase 4)
- SIT1 (signaling threshold regulating transmembrane adaptor 1)
- FOXP3 (forkhead box P3)
- CTLA4 (cytotoxic T-lymphocyte associated protein 4)
- LAT (linker for activation of T cells)
- RNF128 (ring finger protein 128)
- CD274 (CD274 molecule)
- CRTAM (cytotoxic and regulatory T cell molecule)
- NDFIP1 (Nedd4 family interacting protein 1)
- ITGAX (integrin subunit alpha X)
- IL12B (interleukin 12B)
- RASSF5 (Ras association domain family member 5)
- IFNB1 (interferon beta 1)
- IL20RB (interleukin 20 receptor subunit beta)
- PAWR (pro-apoptotic WT1 regulator)
- RC3H1 (ring finger and CCCH-type domains 1)
- MBP (myelin basic protein)
- TSPAN32 (tetraspanin 32)
- TRAF1 (TNF receptor associated factor 1)
- LAT2 (linker for activation of T cells family member 2)
- PTPN22 (protein tyrosine phosphatase non-receptor type 22)
- NUP98 (nucleoporin 98 and 96 precursor)
- BIRC2 (baculoviral IAP repeat containing 2)
- LAPTM5 (lysosomal protein transmembrane 5)
- MTA2 (metastasis associated 1 family member 2)
- JUND (JunD proto-oncogene, AP-1 transcription factor subunit)
- GRAP (GRB2 related adaptor protein)
- IKZF1 (IKAROS family zinc finger 1)
- IL27RA (interleukin 27 receptor subunit alpha)
- DGKZ (diacylglycerol kinase zeta)
- MAP3K8 (mitogen-activated protein kinase kinase kinase 8)
- TXNIP (thioredoxin interacting protein)
- TNFSF13 (TNF superfamily member 13)
- CISH (cytokine inducible SH2 containing protein)
- GADD45B (growth arrest and DNA damage inducible beta)
- TESPA1 (thymocyte expressed, positive selection associated 1)
- IL17F (interleukin 17F)
- NFKB2 (nuclear factor kappa B subunit 2)
- CDKN1A (cyclin dependent kinase inhibitor 1A)
- NCOA3 (nuclear receptor coactivator 3)
- TNFRSF18 (TNF receptor superfamily member 18)
- TNFRSF21 (TNF receptor superfamily member 21)
- SPN (sialophorin)
- CBLB (Cbl proto-oncogene B)
- ST8SIA1 (ST8 alpha-N-acetyl-neuraminide alpha-2,8-sialyltransferase 1)
- GADD45A (growth arrest and DNA damage inducible alpha)
- GNAI2 (G protein subunit alpha i2)
- STK4 (serine/threonine kinase 4)
- NOS2 (nitric oxide synthase 2)
- IL15RA (interleukin 15 receptor subunit alpha)
- TNFRSF9 (TNF receptor superfamily member 9)
- CD28 (CD28 molecule)
- MOG (myelin oligodendrocyte glycoprotein)
- EIF2AK2 (eukaryotic translation initiation factor 2 alpha kinase 2)
- SAC3D1 (SAC3 domain containing 1)
- HSH2D (hematopoietic SH2 domain containing)
- AIRE (autoimmune regulator)
- BIRC3 (baculoviral IAP repeat containing 3)
- STK17B (serine/threonine kinase 17b)
- TNFRSF14 (TNF receptor superfamily member 14)
- IL17A (interleukin 17A)
- TBC1D10C (TBC1 domain family member 10C)
- SOX13 (SRY-box transcription factor 13)
- ZC3H12D (zinc finger CCCH-type containing 12D)
- IKZF3 (IKAROS family zinc finger 3)
- SELL (selectin L)
- FASLG (Fas ligand)
- NFKBIA (NFKB inhibitor alpha)
- B3GNT2 (UDP-GlcNAc:betaGal beta-1,3-N-acetylglucosaminyltransferase 2)
- SH2D1A (SH2 domain containing 1A)
- CDKN1B (cyclin dependent kinase inhibitor 1B)
- CCR6 (C-C motif chemokine receptor 6)
- MAPK8 (mitogen-activated protein kinase 8)
- MAP3K2 (mitogen-activated protein kinase kinase kinase 2)
- SPTA1 (spectrin alpha, erythrocytic 1)
- ELF4 (E74 like ETS transcription factor 4)

Link: http://www.informatics.jax.org/searches/Phat.cgi?id=MP:0005348
